# HES4 (hes family bHLH transcription factor 4)

Organism: Homo sapiens
Source: GTRD 20.06
Method: at least one ChIP-seq meta-cluster of the factor in the promoter, -1000 to +100 bp from the transcription start site

Bound genes (649):
AATF, ABHD17B, AC005342.1, AC005523.1, AC007881.3, AC008572.1, AC010319.3, AC023790.2, AC068473.5, AC083880.1, AC116021.1, AC118553.1, AC134349.1, AC145285.6, AC245052.1, ACAT2, ADGRF3, ADPRM, AGAP2-AS1, AHCYL1, AHNAK, AKAP8L, AKTIP, AL020997.2, AL109614.1,
AL109811.4, AL356019.1, AMD1, ANAPC5, ANKRD13D, ANKRD24, ANO6, ANP32E, AP001160.2, AP001160.3, AP001363.2, AP1G2, AP3B1, AP4M1, APBB3, ARF6, ARHGEF37, ARIH2, ARL5A, ARRDC4, ATAD2B, ATF7IP, ATG4C, ATP5IF1, ATP6V1D,
ATP8B1, ATXN2L, AURKA, AZI2, BAG6, BANF1, BBS2, BLCAP, BLOC1S2, BRIX1, BRPF1, BX284668.6, C15orf61, C19orf38, C19orf44, C1orf216, C5orf15, C8orf44, C9orf85, CA13, CAB39L, CALR3, CANX, CAPG, CARS2,
CASP9, CAST, CCDC125, CCND2, CCT8, CDC20, CDC20-DT, CDC6, CDIN1, CDK12, CDK13, CDK4, CDKL3, CDKN3, CERT1, CETN3, CETN3-AS1, CHCHD3, CHD1, CHD2, CHMP3, CHMP7, CIMIP5, CIPC, CLCN6,
CLIP1, CLSTN1, CNOT3, CNOT7, COQ10B, COQ6, COQ8A, COX15, COX19, CPAP, CRAMP1, CSNK1A1, CSTF1, CTDP1, CUL5, CUTC, CXXC1, CYP20A1, DCAF6, DCUN1D4, DDX23, DDX39A, DDX46, DERL1, DLEU2,
DNAI4, DNAJB12, DNAJC16, DNAJC9-AS1, DNM2, DNMT1, DOCK9, DOLPP1, DPM2, DRC10, DRC3, DXO, DYRK2, EEF1A1, EEF1AKMT1, EFCAB5, EIF1AD, EIF2B5, EIF2S1, ELL3, EMC1-AS1, ENDOV, ENO1, ENO1-AS1, ENPP3,
ENSG00000166272, ENSG00000224311, ENSG00000230658, ENSG00000234494, ENSG00000236269, ENSG00000244879, ENSG00000247324, ENSG00000250299, ENSG00000253603, ENSG00000255073, ENSG00000258677, ENSG00000259164, ENSG00000260233, ENSG00000260992, ENSG00000261067, ENSG00000267282, ENSG00000267314, ENSG00000267740, ENSG00000270024, ENSG00000270177, ENSG00000271538, ENSG00000272195, ENSG00000272663, ENSG00000272721, ENSG00000272772,
ENSG00000272994, ENSG00000273345, ENSG00000273654, ENSG00000275198, ENSG00000275645, ENSG00000279840, ENSG00000280331, ENSG00000283563, EOLA2, EOLA2-DT, EPRS1, ERCC1, ERCC5, ERCC6L2, ERCC6L2-AS1, ESYT1, ETF1, EXOC6B, EXOC8, FAHD1, FAM131B-AS2, FAM228B, FBRS, FBXL17, FBXW11,
FEM1A, FEM1B, FLJ33534, FNTB, FOSB, FTSJ3, FUCA2, FXR2, G3BP1, GABPB1, GANC, GATAD2A, GDAP2, GFM1, GFM2, GLI1, GOLGA5, GOT1, GOT1-DT, GOT2, GPBP1, GPR108, GSTCD, GTF2H4, GTPBP3,
H2AC25, H2AC6, H2AX, H2AZ2, H2AZ2-DT, H2BC26, H2BC4, H4C5, HAGH, HEATR5B, HEBP1, HEMK1, HEMK2, HMGB3P22, HMGXB3, HNF4G, HNRNPL, HOMER1, HSD11B1L, HSD17B4, HSP90B1, HTD2, HTR7P1, HUS1, HYKK,
HYPK, IARS1, ID2, ID2-AS1, IER2, IER5, IFT140, IFT52, IFT70A, IK, IL23A, ILF3, ILF3-DT, IMP4, INTS12, IQCH-AS1, IQGAP1, ISG20L2, ITGB8, IWS1, JPT1, JUP, KAT5, KBTBD6, KBTBD6-DT,
KCNIP2, KCTD21, KLHL20, KLHL26, KLHL7, KMT2B, LAMP1, LARP4, LASP1, LENG8, LENG8-AS1, LGMN, LIAS, LINC03064, LOC100652758, LOC105370532, LOC105372480, LOC124902280, LPCAT3, LPXN, LRP6, LTA4H, LTAP1, LTBR, LUC7L2,
LYSMD3, LZTFL1, LZTS2, MAIP1, MBLAC2, MCM7, MCTP2, MED23, MED8, METTL25B, MGRN1, MIA3, MICOS13, MIGA2, MIR22HG, MIR320A, MIR3912, MIR4512, MIR4519, MIR638, MIR762HG, MIRLET7I, MIRLET7IHG, MLLT3, MON1A,
MOSPD3, MPC2, MPND, MPV17, MPV17L2, MRPL13, MRPL18, MRPL35, MRPL36, MRPL52, MRPS15, MRPS23, MRPS27, MRTFA, MSL2, MSMP, MST1, MTBP, MTERF4, MTHFR, MVB12A, MYG1, MYORG, MZF1, NAGA,
NAGK, NARS1, NBR1, NCAPD3, NCOA2, NDUFA11, NDUFA2, NDUFS6, NEIL1, NOP53, NPM1, NR4A2, NSA2, NSMCE3, NUCLEOLIN, NUP35, NUP37, NUP42, NUP88, NUP93-DT, ODAD1, ORMDL1, OSBPL3, PABPN1, PAN2,
PARK7, PARPBP, PBX1, PCGF1, PCNX4, PCNX4-DT, PDE4A, PER1, PEX39, PGGT1B, PHB1, PIDD1, PLBD1, PLGRKT, PLOD3, PMF1, PMF1-BGLAP, PMS1, PNPO, PNRC2, POC1A, POC5, POLK, POLR3A, POLR3D,
POLR3G, POP7, PPAN, PPAN-P2RY11, PPIL2, PPM1G, PPP1R12B, PPP1R13L, PPP1R18, PPP1R21, PPP2CA, PPP2R1A, PPP5C, PRH1, PRKCI, PRMT9, PROCR, PRPF31, PRR11, PRR4, PRR7, PSMA5, PSMC5, PSMD12, PSMD3,
PTCD3, PTPDC1, PTPN4, PYROXD1, RAD1, RAD51, RAD51C, RAG1, RALA, RBBP4, RBIS, RBM22, RBM39, RHEBL1, RIC8B, RN7SKP134, RNF123, RNF14, RNF213-AS1, RNF32-DT, RNF34, RNH1, RNU2-17P, RNU6-92P, RPAIN,
RPL23AP79, RPL3, RPL36, RPL4, RPL7L1P8, RPL9, RPLP2, RPP14, RPRD2, RPS15, RPS16, RPS18, RPS20, RPS21, RPS21-DT, RPS3A, RPS9, RRM2, RSPH1, RSPH1-DT, RTN4, RTRAF, S100PBP, SAE1, SAMD4B,
SCAMP2, SEC22C, SELENOI, SERINC4, SETDB2, SF3B6, SFXN5, SGO2, SH2D6, SH3D19, SIRT6, SKA2, SLC12A9, SLC12A9-AS1, SLC25A3, SLC25A35, SLC25A42, SLC35A3, SLC35A4, SLC35B4, SLC37A1, SLC52A3, SLC7A7, SNAPC5, SNHG17,
SNORD43, SNORD54, SOD2, SP8, SPG21, SPNS1, SPRTN, SPRYD4, SRCAP, SRD5A3-AS1, SRSF10, SSBP1, STAP2, STAT1, STAT6, STIL, STK10, STOML2, STT3B, STX10, STX12, STX5-DT, SUPT5H, SWT1, SYNGR4,
SZT2, TAF6L, TARDBP, TARS2, TBC1D2, TBC1D22A, TBK1, TCP1, TEX14, TFAP2A, TFPT, THRAP3, TIPIN, TLDC2, TMA16, TMED1, TMEM106C, TMEM143, TMEM14C, TMEM165, TMEM177, TMEM179B, TMEM18, TMEM222, TMEM87A,
TMX1, TNFAIP8, TNFSF9, TNPO1, TNPO3, TOM1L2, TOMM40, TPCN1, TPGS1, TPI1P2, TRA2A, TRAF6, TRCR1, TRDMT1, TRIP10, TRMT1L, TRNAU1AP, TSLIG1, TSLIG2, TTC23L, TTC23L-AS1, TTC33, TTC41P, TTC5, TUBB,
TUBGCP4, TXLNA, TXN2, TYK2, TYW5, UBAP2L, UBE2B, UBE2D2, UBE2Q1, UBE2W, UBR4, UFM1, UGGT1, UNC45A, UNC5B-AS1, UNG, UQCC5, UQCR10, USP35, USP42, USP54, VAMP1, VARS2, VCPIP1, VMA22,
VMAC, VPS26B, VPS37A, VPS52, VTI1A, WASF2, WBP2, WDR3, WDR36, WDR81, WDR89, WDTC1, WEE2-AS1, WHR1, XRCC2, YARS1, YJU2, YWHAQ, Z98752.4, ZC3H10, ZC3H4, ZCWPW2, ZDHHC5, ZDHHC6, ZFP2,
ZFP91, ZHX1, ZHX1-C8orf76, ZMAT5, ZNF184, ZNF2, ZNF202, ZNF23, ZNF397, ZNF490, ZNF501, ZNF514, ZNF687, ZNF687-AS1, ZNF689, ZNF77, ZNF774, ZNF791, ZNHIT1, ZNRD2, ZSCAN22, ZSCAN29, ZWILCH, ZYX
